# intellectual developmental disorder, X-linked 21

Organism: Homo sapiens
Source: GenCC gene-disease validity submissions

Genes (1):
- IL1RAPL1 (interleukin 1 receptor accessory protein like 1): moderate (x-linked, Ambry Genetics); definitive (x-linked, Ambry Genetics); strong (x-linked, Labcorp Genetics (formerly Invitae)) PMID:10471494 PMID:16470793; definitive (x-linked, G2P) PMID:10471494 PMID:16470793; 1 more

Identifier: MONDO:0010256
